# CGGGUUA

Organism: Homo sapiens
Source: miEAA, miRBase Seed family mature

microRNAs (1):
hsa-miR-125b-1-3p
